Organism: Saccharomyces cerevisiae S288C
Source: Saccharomyces Genome Database phenotype annotations

Genes whose perturbation gives this phenotype (17):
- INO2 (Ino2p): unspecified, classical genetics PMID:6392853
- FSH1 (putative serine hydrolase): overexpression, classical genetics, mild reduction in the levels of phosphatidylcholine PMID:32920715
- ORM2 (sphingolipid homeostasis protein ORM2): null, classical genetics, slight decrease in the levels of phosphatidylcholine relative to wt PMID:36719521
- CHO2 (phosphatidylethanolamine N-methyltransferase): null, classical genetics, 48% decrease in PC content in the null mutant compared to wt cells in log phase PMID:36300838; null, classical genetics PMID:36627750
- OXA1 (membrane insertase OXA1): null, classical genetics PMID:17976194
- INO4 (Ino4p): unspecified, classical genetics PMID:6392853
- ICE2 (Ice2p): null, classical genetics PMID:34617598
- PSD2 (phosphatidylserine decarboxylase 2): null, classical genetics PMID:17976194
- ADE17 (bifunctional phosphoribosylaminoimidazolecarboxamide formyltransferase/IMP cyclohydrolase ADE17): null, homozygous diploid PMID:36627750
- ICT1 (lysophosphatidic acid acyltransferase ICT1): null, classical genetics, hydrogen peroxide (4mM), decrease in the membrane content of phosphatidylcholine relative to wt in cells treated with H2O2 to PMID:35094287
- SYM1 (ethanol metabolism protein): null, classical genetics, D-glucose (0.1%) | ethanol (2%), ~35% decrease in mitochondrial membrane phosphatidylcholine levels; restored by treatment with methy PMID:36791826
- UIP4 (Uip4p): null, classical genetics, log, reduced levels of phosphatidylcholine, a membrane lipid, in the null mutant in logarithmic phase cel PMID:41757620
- SCH9 (serine/threonine protein kinase SCH9): null, classical genetics, small, statistically significant decrease in phosphatidylcholine levels in mitochondrial membranes r PMID:36377885
- OPI3 (bifunctional phosphatidyl-N-methylethanolamine N-methyltransferase/phosphatidyl-N-dimethylethanolamine N-methyltransferase): null, classical genetics, both cellular and mitochondrial levels decreased PMID:27226479; null, classical genetics, 98.6% decrease in PC content in the null mutant compared to wt cells in log phase PMID:36300838; null, classical genetics, nitrogen starvation, decrease in PC content in the null mutant compared to wt cells in nitrogen-starvation media; additio PMID:36300838
- ATG15 (triglyceride lipase ATG15): overexpression, classical genetics PMID:27543826
- SAH1 (adenosylhomocysteinase): null, classical genetics, significantly decreased levels of PC in the null mutant PMID:42220211
- PSD1 (phosphatidylserine decarboxylase 1): null, classical genetics PMID:17976194

Phenotype: chemical compound accumulation: decreased (phosphatidylcholine)
Parent terms: is a chemical compound accumulation: decreased
